Organism: Candida dubliniensis CD36
Source: Gene Ontology annotations
Aspect: biological process
Evidence codes: IEA electronic annotation

Genes annotated directly (1):
- AFL1 (inositol polyphosphate kinase): acts upstream of or within, IEA

Further genes annotated to more specific terms (1):
- CD36_52040 (polyphosphatase)

GO term: inositol phosphate metabolic process
The chemical reactions and pathways involving inositol phosphate, 1,2,3,4,5,6-cyclohexanehexol, with one or more phosphate groups attached.
Identifier: GO:0043647
Synonyms: inositol phosphate metabolism
Parent terms: is a organophosphate metabolic process; is a polyol metabolic process
Child terms with annotated genes: inositol phosphate catabolic process (1)
